# regulation of reactive oxygen species biosynthetic process

Organism: Xenopus tropicalis
Source: Gene Ontology annotations
Aspect: biological process
Evidence codes: IEA electronic annotation

Any process that modulates the frequency, rate or extent of reactive oxygen species biosynthetic process.

Genes annotated directly (1):
- pikfyve (phosphoinositide kinase, FYVE finger containing): acts upstream of or within, IEA

Identifier: GO:1903426
Synonyms: regulation of reactive oxygen species anabolism; regulation of reactive oxygen species biosynthesis; regulation of reactive oxygen species formation; regulation of reactive oxygen species synthesis
Parent terms: is a regulation of biosynthetic process; is a regulation of reactive oxygen species metabolic process
Regulates: regulates reactive oxygen species biosynthetic process
